GO term: ATP-dependent histone chaperone activity
Species: Sus scrofa
Database: Gene Ontology annotations
Description: Binding to and carrying a histone or a histone complex to unload or deposit it as a nucleosome, driven by ATP hydrolysis.
Identifier: GO:0140674
Parent terms: is a catalytic activity, acting on a protein; is a ATP-dependent chromatin remodeler activity; is a histone chaperone activity
Child terms with annotated genes: ATP-dependent H3-H4 histone complex chaperone activity (1)
Aspect: molecular function
Evidence codes: IEA electronic annotation

Genes annotated directly (2):
- MYD88 (MYD88 innate immune signal transduction adaptor): enables, IEA
- SMARCAD1 (SWI/SNF-related, matrix-associated actin-dependent regulator of chromatin, subfamily a, containing DEAD/H box 1): enables, IEA

Further genes annotated to more specific terms (1):
DAXX
